Abnormal retinal nerve fiber layer morphology
Homo sapiens, Human Phenotype Ontology gene annotations

A structural abnormality of the retinal nerve fiber layer

Identifier: HP:0020119
Synonyms: Abnormal retinal nerve fibre layer morphology
Parent terms: is a Abnormal retinal morphology
Child terms with annotated genes: Hypermyelinated retinal nerve fibers (3); Retinal nerve fiber edema (15)

Genes with this phenotype in their diseases (3):
- OPA1 (OPA1 mitochondrial dynamin like GTPase): Autosomal dominant optic atrophy plus syndrome (ORPHA:1215, frequent)
- AFG3L2 (AFG3 like matrix AAA peptidase subunit 2): optic atrophy 12 (OMIM:618977, 22/22)
- FDXR (ferredoxin reductase): multiple mitochondrial dysfunctions syndrome 9B (OMIM:620887, 1/1)

Further genes annotated to more specific terms (18):
- CYP27A1 (cytochrome P450 family 27 subfamily A member 1)
- DNAJC30 (DnaJ heat shock protein family (Hsp40) member C30)
- FAS (Fas cell surface death receptor)
- HLA-DRB1 (major histocompatibility complex, class II, DR beta 1)
- MT-ATP6 (mitochondrially encoded ATP synthase 6)
- MT-CO1 (mitochondrially encoded cytochrome c oxidase I)
- MT-CO3 (mitochondrially encoded cytochrome c oxidase III)
- MT-CYB (mitochondrially encoded cytochrome b)
- MT-ND1 (mitochondrially encoded NADH dehydrogenase 1)
- MT-ND2 (mitochondrially encoded NADH dehydrogenase 2)
- MT-ND4 (mitochondrially encoded NADH dehydrogenase 4)
- MT-ND4L (mitochondrially encoded NADH 4L dehydrogenase)
- MT-ND5 (mitochondrially encoded NADH dehydrogenase 5)
- MT-ND6 (mitochondrially encoded NADH dehydrogenase 6)
- NDUFS2 (NADH:ubiquinone oxidoreductase core subunit S2)
- PDGFRB (platelet derived growth factor receptor beta)
- PTPN22 (protein tyrosine phosphatase non-receptor type 22)
- SACS (sacsin molecular chaperone)
